Organism: Homo sapiens
Source: Enrichr library DisGeNET
Set type: genes associated with a disease
Resource: https://www.disgenet.org

Genes (17):
- CEACAM3 (CEA cell adhesion molecule 3)
- CEACAM7 (CEA cell adhesion molecule 7)
- CSF2 (colony stimulating factor 2)
- ENPEP (glutamyl aminopeptidase)
- ERVK-18 (endogenous retrovirus group K member 18)
- ERVK-20 (endogenous retrovirus group K member 20)
- ERVW-1 (endogenous retrovirus group W member 1, envelope)
- HLA-A (major histocompatibility complex, class I, A)
- IFNG (interferon gamma)
- ITIH4 (inter-alpha-trypsin inhibitor heavy chain 4)
- MAGEA1 (MAGE family member A1)
- MAGED4 (MAGE family member D4)
- MAGED4B (MAGE family member D4B)
- PMEL (premelanosome protein)
- PSG2 (pregnancy specific beta-1-glycoprotein 2)
- RTL1 (retrotransposon Gag like 1)
- TNF (tumor necrosis factor)

Set: Canarypox (disorder)
